Organism: Homo sapiens
Source: Enrichr library lncHUB lncRNA Co-Expression
Set type: genes whose expression correlates most with the named gene across public RNA-seq samples
Resource: https://amp.pharm.mssm.edu/lnchub/

Genes (100):
RGS10, FCRL6, MMP20, TREM1, TECRL, COL6A2, OMD, MRC2, TIMP1, ITGA11, MAN2B1, PPP1R14D, PLEKHO1, PODN, COL3A1, RNASE6, FAM227A, DOK1, TMSB4X, GBGT1, BGLAP, MYO1G, OR10G2, SPI1, CHAT,
CSF2RA, CMTM3, ACP5, RCN3, MATK, PSTPIP1, COLEC12, PPM1M, DBNL, CASR, P3H3, MMP11, HEXB, IL37, ILK, ENC1, PODNL1, SCARF2, CAVIN3, DOK2, TIPE2, TYROBP, ZYX, GAS1, ITPRID1,
MMP9, CCM2, MAGEC3, LST1, P2RY6, NCF4, TAF10, ALPL, APOBEC3H, EIF4E1B, TCIRG1, TMEM167A, PHETA2, HHIP, EFEMP2, DAPK3, TWF2, OSCAR, EMILIN1, CLEC4A, CKLF, CCL22, ZNF705A, GLT8D2, RSPO3,
BEAN1, TMEM119, CKLF-CMTM1, HK3, COPZ2, OLIG3, MYDGF, COMMD1, BCAS4, STK31, MPG, LGALS1, ITGBL1, BGN, GRM7, COL10A1, P3H1, SPMIP7, ADAMTS10, TOR3A, DNTTIP1, PANX3, SFTA2, ITPKA, THBS3

Gene set: LINC01335
